# mc4r

Organism: Homo sapiens
Source: Harmonizome dataset GeneRIF Biological Term Annotations
Set type: biological term
Association: gene-biological term associations from literature-supported statements describing functions of genes
Measurement: association by literature curation

melanocortin 4 receptor. The protein encoded by this gene is a membrane-bound receptor and member of the melanocortin receptor family. The encoded protein interacts with adrenocorticotropic and MSH hormones and is mediated by G proteins. This is an intronless gene. Defects in this gene are a cause of autosomal dominant obesity. [provided by RefSeq, Jan 2010] (NCBI Entrez Gene Database, 4160)

Genes (27):
FTO POMC FAIM2 BDNF MC3R NEGR1 CARTPT NPC1 NPFFR2 GNPDA2 PTER MRAP2 LEPR NPY2R POLI AGRP MAF MC1R HSPA8 SEC16B MC4R PRRC2A LRP5 SIM1 SH2B1
DEFB103B TMEM18
